Organism: Homo sapiens
Source: Harmonizome dataset GeneRIF Biological Term Annotations
Set type: biological term
Association: gene-biological term associations from literature-supported statements describing functions of genes
Measurement: association by literature curation

Genes (21):
SKP2, SNAP25, CDKN1B, NR3C1, TGFB1, ICAM1, FOXP3, EGFR, PRKDC, DUSP1, APOBEC3G, SDC4, MAPT, SUMO2, PPARGC1A, SUMO3, IL6, TNFSF10, APP, CTSB, TNFRSF10B

Gene list: mg132
